# deoxyribodipyrimidine photo-lyase activity

Organism: Homo sapiens
Source: Gene Ontology annotations
Aspect: molecular function
Evidence codes: IDA direct assay

Catalysis of the reaction: cyclobutadipyrimidine (in DNA) = 2 pyrimidine residues (in DNA). This reaction represents the reactivation of irradiated DNA by light.

Shown not to apply (2):
- CRY1 (cryptochrome circadian regulator 1): enables, IDA PMID:8909283
- CRY2 (cryptochrome circadian regulator 2): enables, IDA PMID:8909283

Identifier: GO:0003904
Synonyms: CPD photolyase activity; deoxyribodipyrimidine photolyase activity
Parent terms: is a DNA photolyase activity
